microRNA set: neural fold bending (GO:0021503)
Species: Mus musculus
Database: miEAA, GO Annotations indirect mature

microRNAs (2):
mmu-miR-26a-5p, mmu-miR-223-3p
